PMC10245122-mmc4.xlsx-Genes In HS A Compartment state-Table S4 Gene Lists Associated With Human-Specific A Compartments TADs And PEIs MAP3K14
Homo sapiens, Enrichr library Rummagene kinases

Study: PMC10245122
Set type: gene sets mined from supplementary tables of open-access papers
Resource: https://rummagene.com/

Genes (191):
ACTC1, ADAMTSL1, APBA1, AQR, ARGLU1, ARHGAP5, ATOSA, ATP5PF, AVEN, BMP4, BNC2, BPIFC, BRD10, CARNMT1, CCDC196, CD274, CDC27, CDIN1, CDKN2A, CDKN2B, CEMIP2, CER1, CFAP57, CFAP95, CLDN17,
CLDN8, COCH, CRHR1, CTXN2, CYP19A1, DACH1, DCT, DIAPH3, DIO2, DMRT1, DPH6, DUOX1, DUOX2, DUOXA1, DUOXA2, EBF1, EFNB2, ELAVL2, EMC7, EPB41L4B, FAM216B, FBN1, FBXO7, FGF14, FGF9,
FLRT2, FMN1, FOXA1, FREM1, FUT8, GABBR2, GABPA, GALC, GATM, GJD2, GLDN, GLIS3, GNAQ, GNB5, GOSR2, GPC6, GPHN, GPR65, GREM1, GRIK1, HACD4, HS6ST3, HUNK, ITGB3, ITGBL1,
KCNIP1, KCNK10, KLF12, KRTAP19-1, LCP2, LINC02210-CRHR1, LINGO2, LMO7, LPAR1, LRFN5, LRRN2, LURAP1L, MAMDC2, MAPT, MBIP, MDGA2, MEIS2, MICU2, MLLT3, MSANTD3, MSANTD3-TMEFF1, MTAP, MUSK, MYL4, MYO16,
MYO5C, NALCN, NALF1, NANOG, NANOGP1, NANOGP8, NCAM2, NFASC, NKX2-1, NKX2-8, NPAS3, NR4A3, NRXN3, OBI1, OLFM4, ONECUT1, PABIR1, PALM2AKAP2, PAX9, PCDH17, PCDH8, PCDH9, PCSK5, PDCD1LG2, PIP5K1B,
PLGRKT, PLPPR1, POU4F1, PPP3R2, PRIMA1, PRKD1, PRUNE2, PTPN21, PTPN3, PTPRD, PUM3, PYGO1, RANBP6, RASGRP1, RFK, RFX3, RGS6, RORB, RPRML, RRAGA, RTCB, RTN1, RYR3, SAMSN1, SAXO1,
SCEL, SCFD1, SCG5, SH3GL2, SIAH3, SLC12A1, SLC24A2, SLC24A5, SLC25A21, SLITRK1, SLITRK5, SMARCA2, SORBS2, SPPL2C, SPRED1, STX17, STXBP6, TEK, TEX10, TIMP3, TJP2, TLE1, TLE4, TMC1, TMCO5A,
TMEFF1, TMEM215, TMEM252, TMPRSS15, TNFRSF19, TNFSF11, TRPM3, TTC6, VLDLR, WNT3, WNT9B, ZC3H14, ZDHHC21, ZFAND5, ZNF462, ZNF770
